# ETHE1

Organism: Homo sapiens
Source: Harmonizome dataset Pathway Commons Protein-Protein Interactions
Set type: interacting protein
Association: protein-protein associations from low-throughput or high-throughput protein-protein interaction data
Measurement: association by data aggregation

ethylmalonic encephalopathy 1. This gene encodes a sulfur dioxygenase that localizes within the mitochondrial matrix. The enzyme functions in sulfide catabolism. Mutations in this gene result in ethylmalonic encephalopathy.[provided by RefSeq, May 2009] (NCBI Entrez Gene Database, 23474)

Genes (207):
TPM3, GCN1, POTEE, PITPNB, PLS1, TPD52L2, LLGL2, SQOR, AGPS, SLC25A5, TTC39B, SEC22B, TRIM28, TMEM109, CAPZB, FNTA, VSNL1, ARHGAP1, SRP72, CD9, RIF1, FANCI, NSDHL, HLA-A, PLLP,
ADD3, G3BP1, CYTH2, TPD52, PHGDH, MX1, DIAPH1, CYTH1, UBE2N, SPTBN1, ARF3, HSDL2, APP, TAGLN2, ACADVL, SARNP, COPB1, B3GAT3, ARF6, COPB2, ITGB4, LRIF1, EHD1, EHD4, HADHA,
TP53, NAA15, EPCAM, SAR1A, HSD17B4, PFKP, RPN2, ECPAS, PGAM1, NIPSNAP1, MAPK1, SRP54, MYO18A, MARCKSL1, RALA, TMOD2, AIP, NIPSNAP2, SNAPIN, CNOT9, PDZD8, NACA, LGALS3, TMOD3, PHB1,
RANBP1, ATP6V1H, DTYMK, SRPK1, ARF4, TMEM33, SCP2, PIGS, SLC25A24, NUDT4, EPB41L2, VTA1, ZC3H15, TFRC, PFKL, SUMO1, IGSF21, GNPAT, UCK2, SGPL1, KRAS, DRG1, CPT1A, CTNND1, ACBD5,
CNN2, G6PD, ITGB1, RAC2, ACSL5, FAR2, ERAP1, PPP1CA, ITGA6, KIF5B, PHLDB1, ACTB, PDS5A, RAB11A, TSPAN8, HDAC1, SSRP1, AHNAK, AP3S1, GAPDH, KPNB1, IQGAP1, SFXN1, ESYT1, LDHA,
ATP1A1, RAB6A, PTGES2, DUSP23, DNM2, PKM, ARF5, CDH1, BZW2, ACSL3, SEPTIN2, CTNNB1, CLIC1, CLTC, CUL3, DYNC1I2, LRPPRC, XPO7, LGALS4, REPS1, CHMP4B, CDK1, AKT1, RAN, MYH14,
FASN, SEPTIN11, NTPCR, CAPZA1, CFL1, HADHB, MYO1E, AP2B1, ARHGAP8, SEPTIN9, TLN1, NSF, SEPTIN7, SLC25A1, DYNC1H1, SRP9, SLC25A3, ACP1, PTPN9, TBC1D4, RELA, HLA-B, RALB, NEDD8, PLEK2,
LRRC59, UBC, ARL1, VPS51, ARCN1, STXBP5, AP1B1, CHMP2A, ADD1, SCCPDH, DYNC1LI2, SNX5, FDFT1, RRAS, DSTN, RABL6, PKN2, ADAP1, HLA-H, RHEB, BZW1, ALDH1B1, STARD10, RPN1, COPA,
CYTH3, XPO1, LBR, SPTAN1, CSE1L, MYH9, CYFIP1

Link: http://www.ncbi.nlm.nih.gov/gene/23474
